# (3R)-3-hydroxyacyl-CoA dehydrogenase (NAD+) activity

Organism: Canis lupus familiaris
Source: Gene Ontology annotations
Aspect: molecular function
Evidence codes: IBA biological aspect of ancestor; IEA electronic annotation; ISS sequence or structural similarity

Catalysis of the reaction: a (3R)-3-hydroxyacyl-CoA + NAD+ = a 3-oxoacyl-CoA + NADH + H+.

Genes annotated directly (2):
- HSD17B4 (hydroxysteroid 17-beta dehydrogenase 4): enables, IBA; IEA
- HSD17B8 (hydroxysteroid 17-beta dehydrogenase 8): enables, ISS; IEA

Identifier: GO:0106386
Synonyms: (3R)-hydroxyacyl-CoA dehydrogenase (NAD) activity; (3R)-hydroxyacyl-CoA dehydrogenase (NAD+) activity
Parent terms: is a oxidoreductase activity, acting on the CH-OH group of donors, NAD or NADP as acceptor
